Organism: Homo sapiens
Source: Harmonizome dataset DISEASES Text-mining Gene-Disease Association Evidence Scores
Set type: disease
Association: gene-disease associations from automated text-mining of biomedical literature
Measurement: association by text-mining

Genes (188):
ITGA2B, TNNT2, UBAP1, CRP, TNNI3, F3, MB, SERPINC1, ACE, PLAT, SELP, AMH, VWF, IL6, PIK3C2A, PLG, PAPPA, F2, ICAM1, TFPI, CD40LG, PPBP, ETV3, MMP9, SERPINE1,
SELE, F2R, LDB3, FABP3, SAA1, VCAM1, F7, COG2, PF4, IL10, UAP1, TNF, TIMP1, PYGB, PYGL, APOB, PYGM, MPO, SERPINF2, IL18, IL1B, CCL2, APOA1, HSPD1, SAA2,
LPA, ITGAM, PLA2G1B, FBL, GOT2, INS, HTRA2, CD79A, TNFRSF14, BBS2, FBLL1, CXCL8, TBXAS1, MMP1, ALB, NPPB, MMP3, AKR7A2, IGLV3-21, VASP, PON1, CD40, SHC2, PLA2G7, POU2F1,
SELPLG, CPN1, RETN, IGLV3-9, MAD2L2, TNFSF4, ATP12A, ATP4A, ABHD2, HMGCR, CYP2C19, PTGIR, NPR1, GUCY2C, PLA2G10, PRRC2A, IFITM3, MED10, MMP8, KLHL17, DSE, IL1RN, PGF, CST3, NPPA,
CD63, CD4, SELL, RHOA, MGAM, F5, PLA2G2A, F12, IL34, TLR4, CXCL16, GP1BA, HP, HBA1, HPR, SUPT20H, FCGR2A, MON2, SOD2, STARD8, ITGB3, DOCK11, HM13, CLEC3A, CD68,
CLEC2B, ITIH4, HBA2, LDHA, RARS2, SULT1A2, KRT31, INTS11, SERPIND1, CLEC10A, KNG1, DPF2, LY86, CBARP, SERPINA12, HSPA1A, GRK2, IGLL5, SPSB1, SERP1, ASIC1, GP6, LRRC32, NFKBIL1, ANGPT1,
CYGB, PTCRA, THBD, GOLPH3, ACSL1, SMUG1, IL2RA, MIR186, BDKRB1, P2RY1, NOS3, DLL1, LARS1, EDN1, ADRB1, FASLG, P2RY12, GDF15, BET1, TNFRSF11B, ADAMTS3, COX5A, APOH, MORF4, FAM3C,
APOA4, BDKRB2, F10, ITGA2, SLC9A2, RRAS2, KIF2C, MCAM, F8, APOA5, TXNL4B, PLGLB1, PTGS2

Set: intermediate coronary syndrome
